# NITROFURANTOIN

Organism: Homo sapiens
Source: Probes & Drugs

Targets (24):
- ABCC4 (ATP binding cassette subfamily C member 4 (PEL blood group)): cellular pActivity 4.68
- CASP7 (caspase 7): biochemical pActivity 4.5
- CISD1 (CDGSH iron sulfur domain 1): biochemical pActivity 5.4
- CYP3A4 (cytochrome P450 family 3 subfamily A member 4): biochemical pActivity 4.4
- FBXO3 (F-box protein 3): biochemical pActivity 4.6
- FFP: biochemical pActivity 4.4
- GROL: biochemical pActivity 4.08
- GROS: biochemical pActivity 4.08
- KDM4E (lysine demethylase 4E): biochemical pActivity 4.85
- LEF: biochemical pActivity 5.9
- LMNA (lamin A/C): biochemical pActivity 5.42
- MAOA (monoamine oxidase A): biochemical pActivity 4.47
- MAPT (microtubule associated protein tau): biochemical pActivity 4.58
- MDM2 (MDM2 proto-oncogene): biochemical pActivity 5.8
- MPC1L (mitochondrial pyruvate carrier 1 like): inhibitor; biochemical pActivity 5.48
- MPC2 (mitochondrial pyruvate carrier 2): inhibitor; biochemical pActivity 5.48
- NFSA: potentiator
- RPSJ: inhibitor
- SKA: biochemical pActivity 5.24
- TDP1 (tyrosyl-DNA phosphodiesterase 1): biochemical pActivity 5.05
- TGR: biochemical pActivity 4.3
- TP53 (tumor protein p53): biochemical pActivity 5.8
- TSHR (thyroid stimulating hormone receptor): biochemical pActivity 4.8
- YDBK: potentiator
